# MP_CARDIAC_MUSCLE_DEGENERATION

Organism: Mus musculus
Source: MSigDB 2026.2.Mm, Mammalian Phenotype Ontology

pathological deterioration of cardiac muscle tissue, often accompanied by loss of function

Members (5):
Kdm1a, Lmna, Ppp1r13l, Sgcd, Dmd

Exact source: MP:0009416
